Disease: Brugada syndrome 2
Species: Mus musculus
Database: Alliance of Genome Resources disease annotations
Description: A Brugada syndrome that has material basis in heterozygous mutation in the GPD1L gene on chromosome 3p22.
Identifier: DOID:0110219
Synonyms: BRGDA2; GPD1L-RELATED CONDITION
Parent terms: is a Brugada syndrome
Evidence codes: IEA electronic annotation

Associated genes (1):
- Gpd1l (glycerol-3-phosphate dehydrogenase 1-like): implicated via orthology, IEA based on GPD1L (Hsa)
